Organism: Homo sapiens
Source: HumanCyc, ConsensusPathDB

Genes (3):
- HAGH (hydroxyacylglutathione hydrolase)
- LDHD (lactate dehydrogenase D)
- GLO1 (glyoxalase I)

Pathway: methylglyoxal degradation I
